# TMEM41B

Organism: Homo sapiens
Source: miEAA, NPInter precursor

microRNAs (2):
- hsa-mir-181c
- hsa-mir-222
